GO term: polyprenol biosynthetic process
Species: Arabidopsis thaliana
Database: Gene Ontology annotations
Description: The chemical reactions and pathways resulting in the formation of polyprenols, prenols with more than 4 isoprenoid residues, which may be all-trans, or a mixture of cis and trans.
Identifier: GO:0016094
Synonyms: polyprenol anabolism; polyprenol biosynthesis; polyprenol formation; polyprenol synthesis
Parent terms: is a isoprenoid biosynthetic process; is a polyprenol metabolic process; is a alcohol biosynthetic process
Aspect: biological process
Evidence codes: IBA biological aspect of ancestor

Genes annotated directly: involved in, IBA (9):
cPT1, cPT4, AT5G58784, AT2G23400, cPT6, CPT, cPT5, cPT9, cPT8
